Disease: recurrent respiratory papillomatosis
Species: Danio rerio
Database: Alliance of Genome Resources disease annotations
Description: A respiratory system benign neoplasm that is characterized by recurrent wart-like growths on the surface of the larynx, trachea, or lungs, commonly caused by human papillomavirus types 6 and 11.
Identifier: DOID:0081463
Synonyms: congenital juvenile recurrent respiratory papillomatosis; JRRP; juvenile laryngeal papilloma; Juvenile-onset recurrent respiratory papillomatosis; Laryngeal papilloma, recurrent; Recurrent Respiratory Papillomatosis
Parent terms: is a respiratory system benign neoplasm; is a Human papillomavirus infectious disease; is a papilloma; is a Respiratory Tract Infections
Evidence codes: IEA electronic annotation

Associated genes (44):
- foxp3a (forkhead box P3a): implicated via orthology, IEA based on FOXP3 (Hsa)
- foxp3b (forkhead box P3b): implicated via orthology, IEA based on FOXP3 (Hsa)
- mhc2d8.45b1 (major histocompatibility complex class II d8.45b1): implicated via orthology, IEA based on HLA-DQB1 (Hsa), HLA-DRB1 (Hsa)
- mhc2dab (major histocompatibility complex class II DAB gene): implicated via orthology, IEA based on HLA-DQB1 (Hsa), HLA-DRB1 (Hsa)
- mhc2dbb (major histocompatibility complex class II DBB gene): implicated via orthology, IEA based on HLA-DQB1 (Hsa), HLA-DRB1 (Hsa)
- mhc2dcb (major histocompatibility complex class II DCB gene): implicated via orthology, IEA based on HLA-DQB1 (Hsa), HLA-DRB1 (Hsa)
- mhc2dgb (major histocompatibility complex class II DGB gene): implicated via orthology, IEA based on HLA-DQB1 (Hsa), HLA-DRB1 (Hsa)
- nlrb5 (NOD-like receptor family B, member 5): implicated via orthology, IEA based on NLRP1 (Hsa)
- nlrc11 (NLR family, CARD domain containing 11): marker via orthology, IEA based on NLRP3 (Hsa)
- nlrc7 (NLR family CARD domain containing 7): marker via orthology, IEA based on NLRP3 (Hsa)
- nlrc8 (NLR family CARD domain containing 8): marker via orthology, IEA based on NLRP3 (Hsa)
- nlrc9 (NLR family CARD domain containing 9): marker via orthology, IEA based on NLRP3 (Hsa)
- nlrp1 (NLR family pyrin domain containing 1): implicated via orthology, IEA based on NLRP1 (Hsa)
- nlrp12l (NLR family pyrin domain containing 12-like): marker via orthology, IEA based on NLRP3 (Hsa)
- nlrp3 (NLR family pyrin domain containing 3): marker via orthology, IEA based on NLRP3 (Hsa)
- nlrp3l2 (NLR family pyrin domain containing 3-like 2): marker via orthology, IEA based on NLRP3 (Hsa)
- rnh1 (ribonuclease/angiogenin inhibitor 1): marker via orthology, IEA based on NLRP3 (Hsa)
- si:ch211-133h13.1 (si:ch211-133h13.1): marker via orthology, IEA based on NLRP3 (Hsa)
- si:ch211-149a19.3 (si:ch211-149a19.3): marker via orthology, IEA based on NLRP3 (Hsa)
- si:ch211-181d7.1 (si:ch211-181d7.1): marker via orthology, IEA based on NLRP3 (Hsa)
- si:ch211-181d7.2 (si:ch211-181d7.2): marker via orthology, IEA based on NLRP3 (Hsa)
- si:ch211-187g4.1 (si:ch211-187g4.1): marker via orthology, IEA based on NLRP3 (Hsa)
- si:ch211-196h16.5 (si:ch211-196h16.5): marker via orthology, IEA based on NLRP3 (Hsa)
- si:ch211-207e19.2 (si:ch211-207e19.2): marker via orthology, IEA based on NLRP3 (Hsa)
- si:ch211-226o13.1 (si:ch211-226o13.1): marker via orthology, IEA based on NLRP3 (Hsa)
- si:ch211-241b2.5 (si:ch211-241b2.5): marker via orthology, IEA based on CD274 (Hsa)
- si:ch211-76m11.3 (si:ch211-76m11.3): marker via orthology, IEA based on NLRP3 (Hsa)
- si:ch73-24k9.2 (si:ch73-24k9.2): marker via orthology, IEA based on NLRP3 (Hsa)
- si:ch73-286h23.3 (si:ch73-286h23.3): marker via orthology, IEA based on NLRP3 (Hsa)
- si:dkey-11n14.1 (si:dkey-11n14.1): marker via orthology, IEA based on NLRP3 (Hsa)
- si:dkey-121n8.5 (si:dkey-121n8.5): marker via orthology, IEA based on NLRP3 (Hsa)
- si:dkey-121n8.7 (si:dkey-121n8.7): marker via orthology, IEA based on NLRP3 (Hsa)
- si:dkey-165e24.1 (si:dkey-165e24.1): marker via orthology, IEA based on NLRP3 (Hsa)
- si:dkey-230i18.2 (si:dkey-230i18.2): marker via orthology, IEA based on NLRP3 (Hsa)
- si:dkey-23k10.2 (si:dkey-23k10.2): marker via orthology, IEA based on NLRP3 (Hsa)
- si:dkey-26m3.3 (si:dkey-26m3.3): marker via orthology, IEA based on NLRP3 (Hsa)
- si:dkey-71l4.3 (si:dkey-71l4.3): marker via orthology, IEA based on NLRP3 (Hsa)
- si:dkey-71l4.4 (si:dkey-71l4.4): marker via orthology, IEA based on NLRP3 (Hsa)
- si:dkey-7i4.1 (si:dkey-7i4.1): marker via orthology, IEA based on NLRP3 (Hsa)
- si:dkey-82i20.1 (si:dkey-82i20.1): marker via orthology, IEA based on NLRP3 (Hsa)
- si:dkeyp-100h4.1 (si:dkeyp-100h4.1): marker via orthology, IEA based on NLRP3 (Hsa)
- si:dkeyp-15a6.2 (si:dkeyp-15a6.2): marker via orthology, IEA based on NLRP3 (Hsa)
- si:dkeyp-77c4.1 (si:dkeyp-77c4.1): marker via orthology, IEA based on NLRP3 (Hsa)
- tap1 (transporter 1, ATP-binding cassette, sub-family B (MDR/TAP)): implicated via orthology, IEA based on TAP1 (Hsa)
